Organism: Homo sapiens
Source: ChEA3 tissue library, pancreas
Content: genes co-expressed with the factor in samples of this tissue

Co-expressed genes (300):
C15orf61, LYSMD2, ANTKMT, MESP1, MSRB2, NENF, C1orf122, HAGH, SMIM1, MRLN, SERP2, SVBP, AC245100.1, C10orf143, SFTPD, SYCE1L, RP11-231P20.2, DUT, TMEM53, NRL, KLHDC9, AC241585.1, DUSP23, BLOC1S1, AKR7A2,
TM2D1, FBXL15, NDUFC2, TSTD1, ISCU, DHRS12, FXYD2, COMMD6, FAAP20, CNPY2, FFAR4, FDX1, MDP1, C16orf86, BOLA1, AC007906.1, PTS, TMEM223, SMCO4, MTHFS, RPS27P25, SAP18, TRAPPC4, SELENOH, MRPL57,
HDDC3, NUDT14, SCGB2A1, MED19, TMEM35B, TMEM219, SAT2, RNASEH2C, FKBP2, HPCA, PPCS, CISD1, COX16, MED11, RPL13, ACYP1, RPSAP48, IMMP1L, JTB, ST20, FIMP1, COX4I1, RPS27L, BMS1P9, PDCD6IPP2,
IGSF22, SLC5A2, RNASEK-C17orf49, RIIAD1, ETFRF1, NSMCE3, PMVK, CTXN2, UQCC6, ATP5IF1, NOC2LP1, MGST3, RP11-217O12.1, NTPCR, ATP5MG, TMEM208, SNRNP35, SERF2, COA8, CRADD, ANAPC16, RNF186, CCDC28B, CHRNE, PIGBOS1,
TMEM258, TMEM134, C1orf50, LRRC69, DNAJC17, GUK1, CAMTA1, RPL3P13, FXYD6-FXYD2, RP11-81A22.5, RP11-290O12.1, FAM177A1, CHURC1-FNTB, BCL2L10, NR0B2, TVP23BP1, H2AJ, FAM227B, ZNHIT2, IFI27L2, SPRYD7, ARL6IP4, NDUFS5P2, UQCC3, PIERCE2,
COX5A, FTLP10, GOLT1A, COMMD3, NDUFB10, NR1I3, OR7E47P, ISCA2, EBPL, NME3, CFAP68, WASHC3, PRR13P5, RP11-161H23.8, RPAIN, CDIPTOSP, ATAD3C, DYNLRB2, PTPMT1, TRMT112, C12orf57, RP11-691N7.6, TOMM20L, ABCA17P, GABARAP,
DORIP1, TMBIM4, RPL13P6, MGMT, SPAG7, FLYWCH2, C1orf53, PNLIPP1, SMIM22, TMEM80, VDAC1P4, RP11-87C12.2, NAA38, BOLA2, NOTO, RPL32P29, AC136612.1, RP11-435I10.4, RPL36A-HNRNPH2, RP11-468E2.2, PFDN5, BORCS5, CIAO2B, RP11-368N21.1, WASHC2EP,
RPL36AL, GATC, KB-1582A10.1, STK33P1, BEST1, RP11-465N4.2, FKBP11, RP1-303A1.1, TAT, COX14, P2RX5-TAX1BP3, SMIM10L1, USP9YP3, COQ10A, GABARAPL2, ARL2, GPR12, BEND5, SPSB2, PRR4, RPS23P6, MICOS10, DPM3, B3GNT4, COMTD1,
FAM167B, RP11-5O23.1, YIF1A, RP11-390M11.1, RPL21P132, VKORC1, NUDT7, C12orf75, RP11-597K23.1, ELOB, C16orf95, HYPK, SDSL, ELOCP31, NDUFB8, IFT25, PARD6A, AL354828.1, RP5-1106E3.1, AP000797.2, CTD-2014N11.1, IFI27L1, SNX22, CMB9-22P13.1, RBMX2P3,
SCT, CTD-2182N23.1, CH17-472G23.2, RP5-1068B5.1, TSGA13, POP5, RPP25, RP11-791G16.2, AQP11, SLIRP-OT1, POTEM, RPL21P50, RPL34P1, LAMTOR2, RP11-360O19.5, GGACT, ETFBKMT, IMP3, RP11-310N16.1, H2AC25, RP11-401E9.3, RPL17P49, NPC2, KBTBD3, CTD-2014B16.2,
RPL13P, RP5-837I24.5, HSPB2-C11orf52, BGLAP, MISFA, RP11-254G11.1, SNAPC5, RP11-864I4.1, RPL13AP, C11orf71, XXBAC-BCX105G6.12, RP11-1099M24.7, USP9YP4, MTERF2, FAM161B, ANKRD65, MTIF3, FSD2, RP11-129O7.2, RBMY2FP, ARL3, SDHAF2, PAM16, EIF4A1P3, RP11-359H3.1,
NDUFAB1, COX6A1, LCMT1, ORMDL2, IFT43, NUDT22, CHCHD1, TRAPPC2L, RP1-140K8.2, MRPS21, MRPL55, VPS29, THTPA, RP11-151H2.3, NDN, C1orf54, TMEM179B, LRRC74A, RNLS, ATP6V0B, RP11-234N17.1, FBXL9P, NDUFC2-KCTD14, CATSPERH, RPL21P23

Transcription factor: ASCL2 (achaete-scute family bHLH transcription factor 2)
